Organism: Homo sapiens
Source: Enrichr library Rare Diseases GeneRIF ARCHS4 Predictions
Set type: genes associated with a disease
Resource: https://www.ncbi.nlm.nih.gov/gene/about-generif

Genes (200):
ABCD1 ABLIM3 ACADVL ACP2 ACTN1 ADGRA2 AGPAT3 AKT1 ANO6 ANXA11 APLP2 ARHGAP31 ARHGEF10L ARHGEF11 ARHGEF17 ARHGEF2 ATRN BOK C1QC C1R C1S CAMTA2 CAPNS1 CAPZB CD151
CD68 CD81 CDC42BPB CDC42EP1 CEBPB CENPB CHMP4B CHPF CHPF2 CIC CLCN7 CLPTM1 CNOT12 COL16A1 COL6A1 COL6A2 CRTAP CSRP1 CTDSP1 CTIF CTSA CTSD CTSZ CYB5R3 ECE1
EFEMP2 EHD2 EMILIN1 ENG EPAS1 EPHX1 FAM20C FCGRT FLII FURIN GAA GAK GAS2L1 GAS6 GNAI2 GNB2 GNS GRINA GRN GSN H6PD HDLBP HTRA1 IL13RA1 INF2
INPPL1 ISY1-RAB43 ITGB5 KIF1C LAMB2 LAMC1 LAMP1 LASP1 LMF2 LMNA LRP1 LRP10 LRRC32 LTBP2 LTBP3 MAN1B1 MAN2B1 MAP3K6 MAPKAPK2 METRNL MGAT1 MGAT4B MGLL MINK1 MMP14
MOGS MRC2 MVP MXRA8 MYH9 MYL9 MYO1C MYO9B NACC2 NAGLU NBL1 NCOR2 NDST1 NFE2L1 NIBAN2 NID1 NUCB1 OGFR P4HB PACSIN2 PC PDGFRB PHC2 PIP5K1C PLEKHM2
PLEKHO2 PLOD1 PLOD3 PLXNB2 PLXND1 PNPLA6 PPARD PPP1R12C PRKACA PSAP PXDC1 RAB11FIP5 RAB35 RAB5C RCN3 RHOC RNH1 RRAS RRBP1 RUSF1 RXRA SBNO2 SCAF1 SDF4 SEC61A1
SELENON SH3PXD2A SIRPA SKI SLC12A4 SLC16A3 SLC38A10 SLC39A13 SLC39A7 SMPD1 SNX33 SNX9 SORBS3 SPSB1 SQSTM1 TAOK2 TBC1D2B TBC1D9B TFE3 TGFBR2 TGOLN2 TIMP2 TLN1 TMBIM1 TMEM127
TMEM184B TMEM259 TMEM63B TNFRSF1A TNS1 TNS2 TNS3 TOM1 TPCN1 TPD52L2 TPP1 TRIM8 TSPAN4 TSPAN9 TTYH3 USF2 WBP2 WDR1 WDR81 ZBTB47 ZC3H7B ZCCHC24 ZDHHC5 ZSWIM8 ZYX

Set: Amyloidosis cerebral
